Antigen-presenting cell, Brain
Mus musculus, CellMarker 2.0

Cell Ontology: CL:0000145
Papers: [ 18 F]CB251 PET/MR imaging probe targeting translocator protein (TSPO) independent of its Polymorphism in a Neuroinflammation Model. Theranostics 2020 (PMID 32802194) | Single-Cell Transcriptomics and In Situ Morphological Analyses Reveal Microglia Heterogeneity Across the Nigrostriatal Pathway. Frontiers in immunology 2021 (PMID 33854507)
Tissue: Brain
Condition: normal

Marker genes (4):
- Cd74 (CD74 antigen (invariant polypeptide of major histocompatibility complex, class II antigen-associated)): experiment (PMID 33854507)
- Cd86 (CD86 antigen): experiment (PMID 32802194)
- H2-Aa (histocompatibility 2, class II antigen A, alpha): experiment (PMID 33854507)
- H2-Ab1 (histocompatibility 2, class II antigen A, beta 1): experiment (PMID 33854507)
